Disease: distal myopathy with rimmed vacuoles
Species: Danio rerio
Database: Alliance of Genome Resources disease annotations
Description: A distal myopathy that is characterized by adult onset of muscle weakness affecting the distal upper and lower limbs, which may result in walking difficulties, as well as proximal weakness of the shoulder girdle muscles and that has material basis in by heterozygous mutation in the SQSTM1 gene on chromosome 5q35.
Identifier: DOID:0081363
Synonyms: distal myopathy, with or without rimmed vacuoles
Parent terms: is a autosomal dominant disease; is a distal myopathy
Evidence codes: IEA electronic annotation

Associated genes (1):
- sqstm1 (sequestosome 1): implicated via orthology, IEA based on SQSTM1 (Hsa)
